Organism: Danio rerio
Source: Gene Ontology annotations
Aspect: molecular function
Evidence codes: IBA biological aspect of ancestor

Genes annotated directly: enables, IBA (8):
- cacng2b
- cacng5a
- cacng7a
- nalf2
- cacng8b
- cacng4b
- cacng3b
- cacng8a

Further genes annotated to more specific terms (60):
- stim1b (stromal interaction molecule 1b)
- kcnb1
- fxyd6l
- kcnv2a
- fxyd7
- kcng3
- tmem168a (transmembrane protein 168a)
- rrad (Ras-related associated with diabetes)
- cacng1b
- cabp2a (calcium binding protein 2a)
- stac (SH3 and cysteine rich domain)
- nedd4l (NEDD4 like E3 ubiquitin protein ligase)
- kcnb2b
- s100p (S100 calcium binding protein P)
- stim1a (stromal interaction molecule 1a)
- dpp6b (dipeptidyl peptidase like 6b)
- slc30a1b (solute carrier family 30 member 1b)
- kcnip4b
- stom (stomatin)
- kcng4b
- dpp6a (dipeptidyl peptidase like 6a)
- fxyd3
- si:ch211-195b13.1 (si:ch211-195b13.1)
- kcnip3a
- cacng6b
- wnk4a (WNK lysine deficient protein kinase 4a)
- kcnip2
- slc30a1a (solute carrier family 30 member 1a)
- sgk2b (serum/glucocorticoid regulated kinase 2b)
- stac3 (SH3 and cysteine rich domain 3)
- cabp5a (calcium binding protein 5a)
- cabp4 (calcium binding protein 4)
- kcnf1b
- kcnab2b
- cabp2b (calcium binding protein 2b)
- sgk1 (serum/glucocorticoid regulated kinase 1)
- si:rp71-39b20.4 (si:rp71-39b20.4)
- bsnd (barttin CLCNK type accessory subunit beta)
- kcnip1b
- unc93a (unc-93 homolog A)
- si:dkey-43k4.5 (si:dkey-43k4.5)
- fgf12b (fibroblast growth factor 12b)
- cabp1a (calcium binding protein 1a)
- kcng2
- fxyd2
- stim2b (stromal interaction molecule 2b)
- kcnmb3
- rangrf (RAN guanine nucleotide release factor)
- fgf11b (fibroblast growth factor 11b)
- scn3b
- kcnv1
- kcne4
- fgf12a (fibroblast growth factor 12a)
- stim2a (tromal interaction molecule 2a)
- fgf13b (fibroblast growth factor 13b)
- wnk3 (WNK lysine deficient protein kinase 3)
- kcng4a
- fxyd5
- fxyd11
- kcnb2a

GO term: channel regulator activity
Binds to and modulates the activity of a channel. A channel catalyzes energy-independent facilitated diffusion, mediated by passage of a solute through a transmembrane aqueous pore or channel.
Identifier: GO:0016247
Parent terms: is a transporter regulator activity
Child terms with annotated genes: channel inhibitor activity (6); ion channel regulator activity (60)
